Organism: Mus musculus
Source: miEAA, GO Annotations indirect mature

microRNAs (4):
- mmu-miR-26a-5p
- mmu-miR-340-5p
- mmu-miR-451a
- mmu-miR-7b-5p

microRNA set: positive regulation of protein localization to endosome (GO:1905668)
